Organism: Mus musculus
Source: TFLink, small- and large-scale evidence

Targets (664):
4933406P04Rik, Aamp, Abr, Acaca, Acin1, Acot7, Acvr1, Ada, Adad2, Adam18, Adamtsl1, Adck5, Adrm1, Aen, Aff4, Afg2a, Agap1, Agrn, Agtrap, Aifm3, Akap1, Amotl2, Ang, Ankrd10, Ankrd2,
Ankrd40, Ap2a2, Apbb2, Apoa1, Arhgap21, Arhgap22, Arhgap44, Arhgef2, Ark2c, Arl1, Art3, Art5, Asic3, Asns, Aste1, Atxn1l, Atxn7l3, Aven, Avpi1, B3galt1, Baiap2l2, BC051665, Bcar3, Bicdl1, Bmerb1,
Bmpr2, Bod1, Brsk2, Bud13, C2cd3, Ca9, Cacna1b, Cacna2d2, Cadps2, Calm1, Calm2, Calm3, Camk1, Camk2n1, Cast, Cbll1, Cbx7, Ccdc136, Ccdc141, Ccdc160, Ccdc171, Ccdc184, Ccnd1, Ccnd3, Cct6b,
Ccz1, Cd24a, Cd2ap, Cd82, Cdc40, Cdc42ep1, Cdkn2a, Cdv3, Cebpb, Cemip2, Cep170, Cep170b, Cep250, Ces1b, Chmp4b, Cibar2, Clip2, Cmklr1, Cnih4, Cnpy2, Cobl, Cobll1, Cog5, Col14a1, Col4a2,
Coq2, Coro1a, Coro7, Cpne7, Cracd, Cracr2b, Crip1, Crip2, Crot, Cry1, Csnk1e, Cspg4b, Ctnna3, Ctps1, Ctu2, Cul5, Cul7, Cxcr4, Cyc1, Cyp39a1, Cyp51, Cyria, D630036H23Rik, D630044L22Rik, D930048N14Rik,
Dab2, Dbp, Dcp1b, Ddit4l, Ddx43, Ddx55, Degs1, Dennd5b, Depdc5, Det1, Dipk2a, Dmpk, Dmrtb1, Dmtf1, Dnase2a, Dnmt1, Dnmt3b, Dpy19l4, Dus4l, Dynlrb1, Dynlt1, Eaf2, Ears2, Ednrb, Egf,
Egflam, Eif4a3, Eif5, Eif5b, Elf2, Elfn1, Elk3, Emc9, Emx2, Enoph1, Entr1, Entrep2, Ep300, Epha4, Erc2, Erlin1, Ero1a, Espn, Esyt2, Etv1, Evi5, Evi5l, Ext1, Fam120a, Fam171a2,
Fam20c, Fblim1, Fbn2, Fbxl3, Fbxl5, Fbxo32, Fgd2, Fgfrl1, Fhdc1, Fkbp5, Fkbp6, Fkbp8, Fmnl3, Fnbp1, Foxb1, Foxj3, Foxp1, Fra10ac1, Frg2f1, Fv1, Fzd1, G430049J08Rik, Gabarap, Galnt17, Galnt4,
Ganab, Gart, Gas7, Gbf1, Gdi2, Ggta1, Gins1, Glra1, Gm21992, Gm5134, Gm525, Gmeb1, Gnal, Gnb1, Gng13, Gnpat, Gopc, Gpbp1l1, Gps1, Grin1, Grk5, Grm2, Gstp3, Gucd1, H2-M10.2,
H3-3a, Hectd4, Hic1, Hint2, Hint3, Hivep3, Hlx, Hnrnpdl, Hnrnph3, Hoxa9, Hoxc6, Hsd11b2, Idi1, Ier5l, Ifi213, Ifitm3, Ift25, Ift70b, Igsf11, Igsf8, Il17ra, Il1rl2, Imp4, Ina, Inava,
Ing1, Ing2, Inha, Ints10, Ints3, Ipo11, Irf5, Irs2, Isl2, Ism2, Itga3, Itpka, Jade1, Jade2, Jak2, Jakmip1, Jmjd1c, Jmy, Josd1, Kat14, Katnal2, Kcnc4, Kctd17, Kit, Klc2,
Klf13, Klhdc1, Klhl14, Klhl22, Krabd3, Krtap10-4, Ksr2, Kxd1, Lama3, Lamtor1, Laptm4a, Large1, Large2, Lcmt1, Ldha, Letmd1, Lfng, Lgals3, Lhx2, Lhx4, Lin28a, Lin37, Lrrc1, Lrrc15, Lrrc42,
Lrrc4b, Lsm1, Lsr, Lyn, Lypd4, Lyset, Lzts1, Mal, Map2, Mapk8, Mapk8ip1, Mapkap1, Mapt, Mast2, Mastl, Med1, Med13l, Meis3, Men1, Mest, Mex3a, Mical1, Mid1, Midn, Mindy1,
Moap1, Mob4, Mocs2, Mplkip, Mrm1, Mroh2a, Mroh6, Mrpl14, Mrpl51, Mrps28, Msrb1, Msx3, Mtss1, Mybl2, Myo10, Myo1b, Myo1c, Myrip, N4bp3, Naa12, Nacc1, Napg, Ncapd2, Ncor2, Ndrg4,
Ndufa11, Ndufa13, Nefh, Nek11, Nfat5, Nfkb2, Nhsl1, Nisch, Nnat, Nob1, Notch3, Nr2e1, Nrbf2, Nsf, Nsun3, Ntan1, Nuak1, Nubpl, Nudt19, Nudt6, Nvl, Nxph4, Nyap1, Obox1, Obsl1,
Omt2a, Opn1sw, Otop2, Oxr1, P2ry6, P3h1, Paip2b, Pals1, Parp9, Pax2, Pbld1, Pbld2, Pcbd2, Pcbp1, Pcdhac1, Pcolce, Pcyt1a, Pde4dip, Pde7a, Pdlim2, Pdp2, Pea15a, Peg12, Pet117, Pex14,
Pgm3, Phf23, Pianp, Pias2, Pigh, Pigo, Pik3r3, Pkig, Plcb4, Plekha2, Plekhg4, Plpp1, Plpp4, Pltp, Pmaip1, Pmepa1, Pmpca, Pnkd, Pnpla2, Pnpo, Poc1b, Popdc3, Ppp2r2d, Ppp5c, Prdm14,
Prdm15, Prim2, Prkrip1, Prrc2a, Prrt2, Prrx2, Psmb7, Psmb9, Psmd11, Psmd13, Psmd4, Psph, Ptbp3, Ptpn9, Ptprd, Purb, Purg, Pwwp2a, Pygb, Rab4b, Rad54b, Radil, Rae1, Raf1, Ralbp1,
Ralgps2, Ramp1, Rap1gap, Rapgef3, Rara, Rasa4, Rassf2, Rbfox1, Rbm18, Rbm39, Rbms1, Reep5, Reep6, Reln, Rhbdf2, Ribc1, Ripk4, Ripply1, Rit1, Rnase4, Rnf166, Rnf167, Rnf7l, Rpap1, Rpl19,
Rpl22l1, Rpl27, Rpl36, Rps27l, Rps5, Rrad, Rspo1, Rtn4, Rubcnl, Rwdd2a, S1pr3, Samd4, Sart1, Scai, Scap, Sdhaf4, Sdk2, Selenov, Sema3a, Sema5b, Sema6c, Senp8, Serping1, Sertad3, Set,
Setd1b, Sf3a3, Sf3b3, Sfrp2, Sgcd, Sgk1, Sgo1, Sgsm1, Shld1, Shox2, Sidt2, Sinhcaf, Sipa1l3, Sirt1, Sirt3, Six4, Ska1, Skor2, Slc12a5, Slc20a1, Slc25a11, Slc25a27, Slc25a40, Slc29a1, Slc2a5,
Slc38a2, Slc41a3, Slc6a16, Slc8a2, Slx9, Smc1a, Smc2, Snrpd3, Snrpe, Snx1, Snx24, Socs2, Son, Spmip8, Sppl2a, Sppl3, Spred2, Sptlc1, Srpra, Srrm3, Srsf10, Srsf6, Ssbp1, Ssbp3, Stag1,
Stam2, Stimate, Stk11ip, Sugct, Sun2, Supt5, Swt1, Syde2, Syngr1, Syngr3, Synrg, Tanc1, Tap1, Tardbp, Tbc1d8, Tbpl1, Tcf24, Tdrd3, Tef, Tefm, Tent5c, Tex30, Tgif2, Thoc2l, Tle2,
Tle3, Tmem217b, Tmem222, Tmem39a, Tmem44, Tmem45a, Tmem60, Tmem64, Tmem74, Tmtc1, Top3b, Tpt1, Trappc3, Trim37, Trim67, Trip12, Trmt1, Trp53bp2, Trp53inp1, Trpm7, Tsr3, Tubb2a, Tubgcp2, Tusc1, Txndc11,
Txndc9, Txnl4a, Tyro3, Uba2, Ubald1, Ubap2l, Ubfd1, Uchl1, Upp2, Usb1, Ush1g, Usp17la, Usp17lb, Usp17lc, Usp17ld, Usp17le, Usp19, Utp3, Uvrag, Vegfa, Vhl, Vldlr, Vma22, Vmac, Vps13a,
Vps37d, Vps54, Vti1a, Wasf1, Wdr1, Wdr13, Wnk2, Wrn, Wwox, Xrn2, Yipf2, Yjefn3, Yju2, Yme1l1, Ypel3, Zbtb4, Zbtb7a, Zdhhc18, Zdhhc5, Zdhhc6, Zfat, Zfp11, Zfp275, Zfp36, Zfp511,
Zfp532, Zfp553, Zfp629, Zfp638, Zfp703, Zfp740, Zfp764, Zfp830, Zfp872, Zfp882, Zfyve1, Zmiz2, Zmynd11, Zswim7

Transcription factor: Zfp809 (zinc finger protein 809)
